Organism: Gallus gallus
Source: Gene Ontology annotations
Aspect: biological process
Evidence codes: IBA biological aspect of ancestor; IEA electronic annotation; ISS sequence or structural similarity

Genes annotated directly (7):
- CARD11 (caspase recruitment domain family member 11): involved in, IBA; IEA
- CD226 (CD226 molecule): involved in, IBA
- CD28 (CD28 molecule): involved in, IEA; ISS
- CD81 (CD81 molecule): involved in, IEA
- RAB7L1 (RAB7, member RAS oncogene family-like 1): involved in, IEA
- TESPA1 (thymocyte expressed, positive selection associated 1): involved in, IBA
- TRAT1 (T cell receptor associated transmembrane adaptor 1): involved in, IBA

GO term: positive regulation of T cell receptor signaling pathway
Any process that activates or increases the frequency, rate or extent of signaling pathways initiated by the cross-linking of an antigen receptor on a T cell.
Identifier: GO:0050862
Synonyms: positive regulation of T cell receptor signalling pathway; positive regulation of T lymphocyte receptor signaling pathway; positive regulation of T lymphocyte receptor signalling pathway; positive regulation of T-cell receptor signaling pathway; positive regulation of T-lymphocyte receptor signaling pathway; positive regulation of T-lymphocyte receptor signalling pathway
Parent terms: is a regulation of T cell receptor signaling pathway; is a positive regulation of antigen receptor-mediated signaling pathway
Regulates: positively regulates T cell receptor signaling pathway
